Axonal sensorimotor neuropathy
Homo sapiens, DisGeNET, all sources

UMLS: C0393907
Class: Disease or Syndrome

Score below 0.1, mostly text-mined (9):
AIFM1, MFN2, GJB1, IGHMBP2, VRK1, TUBB3, SETX, SACS, TRPV4
